# Neuralgia, Postherpetic

Organism: Homo sapiens
Source: miEAA, HMDD precursor

microRNAs (5):
hsa-mir-107, hsa-mir-127, hsa-mir-34c, hsa-mir-486-1, hsa-mir-892b
